Organism: Rattus norvegicus
Source: Alliance of Genome Resources disease annotations
Evidence codes: IEA electronic annotation

Associated genes (1):
- Proc (protein C, inactivator of coagulation factors Va and VIIIa): implicated via orthology, IEA based on PROC (Hsa)

Disease: placental abruption
A placenta disease that is characterized by separation of the placental lining from the uterus of the mother.
Identifier: DOID:9667
Synonyms: abruptio placenta; abruptio placentae; placental abruptions
Parent terms: is a placenta disease; is a Obstetric Labor Complications
